Organism: Rattus norvegicus
Source: Gene Ontology annotations
Aspect: biological process
Evidence codes: ISO sequence orthology

Genes annotated directly (2):
- Robo2 (roundabout guidance receptor 2): involved in, ISO
- Robo1 (roundabout guidance receptor 1): involved in, ISO

GO term: negative regulation of negative chemotaxis
Any process that stops, prevents, or reduces the frequency, rate or extent of the directed movement of a motile cell or organism towards a lower concentration in a concentration gradient of a specific chemical.
Identifier: GO:0050925
Synonyms: down regulation of negative chemotaxis; down-regulation of negative chemotaxis; downregulation of negative chemotaxis
Parent terms: is a negative regulation of chemotaxis; is a regulation of negative chemotaxis
Regulates: negatively regulates negative chemotaxis
